Relations of Homo sapiens CLN3 in MSigDB transcription factor motif sets, through Pathway Commons

CLN3 has its expression controlled by ARNT; ELK1; MAX; MEIS1; MYC; SREBF1.